# Encephalitis

Organism: Homo sapiens
Source: Enrichr library DisGeNET
Set type: genes associated with a disease
Resource: https://www.disgenet.org

Genes (143):
- ABCB1 (ATP binding cassette subfamily B member 1)
- ABCD1 (ATP binding cassette subfamily D member 1)
- ACE2 (angiotensin converting enzyme 2)
- ADM (adrenomedullin)
- APOD (apolipoprotein D)
- APOE (apolipoprotein E)
- APP (amyloid beta precursor protein)
- AQP4 (aquaporin 4)
- ARHGEF7 (Rho guanine nucleotide exchange factor 7)
- ARSA (arylsulfatase A)
- ASCC1 (activating signal cointegrator 1 complex subunit 1)
- ATN1 (atrophin 1)
- ATP6V0A1 (ATPase H+ transporting V0 subunit a1)
- ATP6V0A2 (ATPase H+ transporting V0 subunit a2)
- ATP6V0A4 (ATPase H+ transporting V0 subunit a4)
- BCL10 (BCL10 immune signaling adaptor)
- BCL2 (BCL2 apoptosis regulator)
- BLNK (B cell linker)
- BTK (Bruton tyrosine kinase)
- CASP1 (caspase 1)
- CASP3 (caspase 3)
- CASP8 (caspase 8)
- CCL2 (C-C motif chemokine ligand 2)
- CCL3 (C-C motif chemokine ligand 3)
- CCL7 (C-C motif chemokine ligand 7)
- CCL8 (C-C motif chemokine ligand 8)
- CCR2 (C-C motif chemokine receptor 2)
- CCR5 (C-C motif chemokine receptor 5)
- CD163 (CD163 molecule)
- CD38 (CD38 molecule)
- CD40 (CD40 molecule)
- CD46 (CD46 molecule)
- CD47 (CD47 molecule)
- CHI3L1 (chitinase 3 like 1)
- CIITA (class II major histocompatibility complex transactivator)
- CNTNAP2 (contactin associated protein 2)
- CPT2 (carnitine palmitoyltransferase 2)
- CRP (C-reactive protein)
- CSF2 (colony stimulating factor 2)
- CTSB (cathepsin B)
- CX3CL1 (C-X3-C motif chemokine ligand 1)
- CX3CR1 (C-X3-C motif chemokine receptor 1)
- CXCL1 (C-X-C motif chemokine ligand 1)
- CXCL10 (C-X-C motif chemokine ligand 10)
- CXCL8 (C-X-C motif chemokine ligand 8)
- CXCR4 (C-X-C motif chemokine receptor 4)
- DLL4 (delta like canonical Notch ligand 4)
- DNAJC5 (DnaJ heat shock protein family (Hsp40) member C5)
- EDN1 (endothelin 1)
- EGR1 (early growth response 1)
- EIF2AK2 (eukaryotic translation initiation factor 2 alpha kinase 2)
- ELF4 (E74 like ETS transcription factor 4)
- ENO2 (enolase 2)
- F2R (coagulation factor II thrombin receptor)
- FCER2 (Fc epsilon receptor II)
- FGF2 (fibroblast growth factor 2)
- GABBR1 (gamma-aminobutyric acid type B receptor subunit 1)
- GFAP (glial fibrillary acidic protein)
- GRK1 (G protein-coupled receptor kinase 1)
- GRN (granulin precursor)
- GSN (gelsolin)
- HEXA (hexosaminidase subunit alpha)
- ICAM1 (intercellular adhesion molecule 1)
- IFNA1 (interferon alpha 1)
- IFNA13 (interferon alpha 13)
- IFNAR1 (interferon alpha and beta receptor subunit 1)
- IFNB1 (interferon beta 1)
- IFNG (interferon gamma)
- IL10 (interleukin 10)
- IL13 (interleukin 13)
- IL16 (interleukin 16)
- IL17F (interleukin 17F)
- IL18 (interleukin 18)
- IL1B (interleukin 1 beta)
- IL1RN (interleukin 1 receptor antagonist)
- IL4 (interleukin 4)
- IL6 (interleukin 6)
- IL6ST (interleukin 6 cytokine family signal transducer)
- ISYNA1 (inositol-3-phosphate synthase 1)
- ITGAM (integrin subunit alpha M)
- ITIH4 (inter-alpha-trypsin inhibitor heavy chain 4)
- KCNA3 (potassium voltage-gated channel subfamily A member 3)
- L2HGDH (L-2-hydroxyglutarate dehydrogenase)
- LAMC2 (laminin subunit gamma 2)
- LGI1 (leucine rich glioma inactivated 1)
- LIG4 (DNA ligase 4)
- MAP2 (microtubule associated protein 2)
- MBP (myelin basic protein)
- MIR142 (microRNA 142)
- MIR146A (microRNA 146a)
- MIR206 (microRNA 206)
- MIR21 (microRNA 21)
- MIRLET7C (microRNA let-7c)
- MMP9 (matrix metallopeptidase 9)
- MRC1 (mannose receptor C-type 1)
- MT-CO2 (mitochondrially encoded cytochrome c oxidase II)
- NECTIN1 (nectin cell adhesion molecule 1)
- NES (nestin)
- NFKB1 (nuclear factor kappa B subunit 1)
- NFKBIA (NFKB inhibitor alpha)
- NGB (neuroglobin)
- NLRP3 (NLR family pyrin domain containing 3)
- NOS2 (nitric oxide synthase 2)
- NOTCH2 (notch receptor 2)
- NR1I2 (nuclear receptor subfamily 1 group I member 2)
- OGA (O-GlcNAcase)
- PDGFB (platelet derived growth factor subunit B)
- POLG (DNA polymerase gamma, catalytic subunit)
- POMC (proopiomelanocortin)
- PPARG (peroxisome proliferator activated receptor gamma)
- PRF1 (perforin 1)
- PRODH (proline dehydrogenase 1)
- PTGS2 (prostaglandin-endoperoxide synthase 2)
- PTX3 (pentraxin 3)
- PYCARD (PYD and CARD domain containing)
- RELA (RELA proto-oncogene, NF-kB subunit)
- REN (renin)
- RFX5 (regulatory factor X5)
- RFXANK (regulatory factor X associated ankyrin containing protein)
- RFXAP (regulatory factor X associated protein)
- SARS1 (seryl-tRNA synthetase 1)
- SH2D1A (SH2 domain containing 1A)
- SPP1 (secreted phosphoprotein 1)
- SST (somatostatin)
- STAT1 (signal transducer and activator of transcription 1)
- STAT3 (signal transducer and activator of transcription 3)
- STS (steroid sulfatase)
- SYF2 (SYF2 pre-mRNA splicing factor)
- TBK1 (TANK binding kinase 1)
- TCIRG1 (T cell immune regulator 1, ATPase H+ transporting V0 subunit a3)
- THPO (thrombopoietin)
- TIMP1 (TIMP metallopeptidase inhibitor 1)
- TLR3 (toll like receptor 3)
- TMEM70 (transmembrane protein 70)
- TNF (tumor necrosis factor)
- TP53 (tumor protein p53)
- TSPO (translocator protein)
- UNC93B1 (unc-93B1 regulator of TLR signaling)
- VCAM1 (vascular cell adhesion molecule 1)
- VTN (vitronectin)
- XIAP (X-linked inhibitor of apoptosis)
- XRCC5 (X-ray repair cross complementing 5)
- ZNF175 (zinc finger protein 175)
